# platelet-activating factor acetyltransferase activity (GO:0047179)

Organism: Mus musculus
Source: miEAA, GO Annotations indirect mature

microRNAs (12):
mmu-miR-669e-5p, mmu-miR-149-5p, mmu-miR-339-5p, mmu-miR-431-5p, mmu-miR-3082-5p, mmu-miR-694, mmu-miR-10a-5p, mmu-miR-1933-3p, mmu-miR-340-5p, mmu-miR-30e-5p, mmu-miR-10b-5p, mmu-miR-706
